determination of bilateral symmetry
Homo sapiens, miEAA, miRPathDB GO Biological process mature

microRNAs (3):
hsa-miR-101-3p, hsa-miR-18a-5p, hsa-miR-200a-3p
